Gene class: Elevated expression in Spermatogenic cell types (cell type group) (part 1 of 6)
Species: Homo sapiens
Database: Human Protein Atlas

Genes (3750):
- A3GALT2: (cell type enhanced, 22.7 nCPM)
- AADACL3 (arylacetamide deacetylase like 3): (group enriched, 1.1 nCPM)
- AANAT: (group enriched, 50.3 nCPM)
- AARD: (cell type enhanced, 126.1 nCPM)
- AASDHPPT: (cell type enriched, 450.4 nCPM)
- ABCC12: (cell type enhanced, 15.3 nCPM)
- ABCF1: (cell type enhanced, 151.9 nCPM)
- ABHD1 (abhydrolase domain containing 1): (cell type enriched, 1933.0 nCPM)
- ABHD16B: (cell type enriched, 432.1 nCPM)
- ABHD8: (group enriched, 496.0 nCPM)
- ABRA: (group enriched, 158.3 nCPM)
- ABRAXAS1: (cell type enhanced, 149.4 nCPM)
- ABT1: (cell type enhanced, 141.8 nCPM)
- AC007325.4: (cell type enriched, 1092.2 nCPM)
- AC023491.2: (cell type enriched, 1.4 nCPM)
- ACAP1: (cell type enriched, 4047.4 nCPM)
- ACBD7: (cell type enhanced, 15.6 nCPM)
- ACD: (cell type enhanced, 89.9 nCPM)
- ACE: (group enriched, 55.1 nCPM)
- ACER1: (cell type enhanced, 17.3 nCPM)
- ACKR2: (cell type enhanced, 9.4 nCPM)
- ACKR5: (cell type enriched, 265.4 nCPM)
- ACOT13: (cell type enriched, 1133.8 nCPM)
- ACOT7: (cell type enhanced, 213.7 nCPM)
- ACOT8: (cell type enhanced, 145.8 nCPM)
- ACP1 (acid phosphatase 1): (cell type enriched, 3346.1 nCPM)
- ACP4 (acid phosphatase 4): (cell type enriched, 566.6 nCPM)
- ACR: (cell type enriched, 70.9 nCPM)
- ACRBP: (group enriched, 1191.4 nCPM)
- ACRV1: (cell type enriched, 1056.1 nCPM)
- ACSBG2: (cell type enriched, 3180.8 nCPM)
- ACSL6: (group enriched, 5.3 nCPM)
- ACSM4: (group enriched, 5.2 nCPM)
- ACTBL2: (cell type enhanced, 4.3 nCPM)
- ACTL10: (cell type enriched, 855.5 nCPM)
- ACTL6A: (cell type enhanced, 326.6 nCPM)
- ACTL7A: (cell type enriched, 7542.9 nCPM)
- ACTL7B: (cell type enriched, 1897.0 nCPM)
- ACTL9: (cell type enriched, 3435.2 nCPM)
- ACTN3: (group enriched, 29.7 nCPM)
- ACTR6: (cell type enhanced, 180.3 nCPM)
- ACTR8: (cell type enhanced, 133.4 nCPM)
- ACTRT2: (cell type enriched, 5694.7 nCPM)
- ACTRT3: (cell type enriched, 1180.4 nCPM)
- ADA2 (adenosine deaminase 2): (cell type enhanced, 122.8 nCPM)
- ADAD1: (cell type enriched, 1596.0 nCPM)
- ADAD2: (cell type enhanced, 172.3 nCPM)
- ADAM18: (cell type enriched, 201.9 nCPM)
- ADAM2: (cell type enriched, 139.8 nCPM)
- ADAM21: (group enriched, 224.6 nCPM)
- ADAM29: (cell type enriched, 500.5 nCPM)
- ADAM30: (cell type enriched, 148.1 nCPM)
- ADAM32: (cell type enriched, 270.8 nCPM)
- ADAMTS13: (cell type enhanced, 7.4 nCPM)
- ADAT1: (cell type enriched, 160.8 nCPM)
- ADCK2: (cell type enhanced, 16.0 nCPM)
- ADCK5: (cell type enhanced, 27.3 nCPM)
- ADCY10: (cell type enriched, 133.4 nCPM)
- ADD2: (cell type enhanced, 91.3 nCPM)
- ADGB: (group enriched, 365.9 nCPM)
- ADGRB2 (adhesion G protein-coupled receptor B2): (cell type enhanced, 24.8 nCPM)
- ADGRD2: (cell type enhanced, 167.6 nCPM)
- ADGRE1: (cell type enhanced, 18.2 nCPM)
- ADGRF3 (adhesion G protein-coupled receptor F3): (cell type enhanced, 52.9 nCPM)
- ADIG (adipogenin): (cell type enriched, 1119.6 nCPM)
- ADO (2-aminoethanethiol dioxygenase): (cell type enriched, 524.5 nCPM)
- ADORA3: (group enriched, 4.7 nCPM)
- ADRM1: (cell type enriched, 2560.3 nCPM)
- ADSS1: (group enriched, 478.1 nCPM)
- ADTRP: (cell type enhanced, 372.1 nCPM)
- AEN: (cell type enhanced, 95.9 nCPM)
- AFAP1: (cell type enhanced, 643.5 nCPM)
- AFAP1L1: (cell type enhanced, 156.7 nCPM)
- AFG1L: (cell type enriched, 754.5 nCPM)
- AGAP4 (ArfGAP with GTPase domain, ankyrin repeat and PH domain 4): (cell type enhanced, 64.8 nCPM)
- AGAP9: (cell type enhanced, 63.3 nCPM)
- AGBL3: (cell type enhanced, 169.9 nCPM)
- AGBL5: (cell type enriched, 555.2 nCPM)
- AGMO: (cell type enhanced, 366.1 nCPM)
- AGPAT1: (cell type enhanced, 10.8 nCPM)
- AGPAT2: (cell type enhanced, 595.9 nCPM)
- AHRR: (cell type enriched, 168.0 nCPM)
- AIMP2: (cell type enhanced, 247.1 nCPM)
- AJM1: (cell type enhanced, 39.6 nCPM)
- AK6: (cell type enriched, 379.8 nCPM)
- AK8: (cell type enhanced, 200.3 nCPM)
- AK9: (cell type enhanced, 252.9 nCPM)
- AKAP1: (cell type enriched, 3774.4 nCPM)
- AKAP14: (cell type enriched, 2646.1 nCPM)
- AKAP19: (cell type enhanced, 1845.1 nCPM)
- AKAP3: (cell type enriched, 983.1 nCPM)
- AKAP4: (cell type enriched, 4306.9 nCPM)
- AKIRIN1: (cell type enriched, 1867.3 nCPM)
- AKNAD1: (group enriched, 225.0 nCPM)
- AKR1D1: (group enriched, 374.7 nCPM)
- AKR1E2: (cell type enriched, 258.0 nCPM)
- AKTIP: (cell type enhanced, 494.6 nCPM)
- ALG3: (cell type enhanced, 374.2 nCPM)
- ALK: (cell type enhanced, 260.6 nCPM)
- ALKAL2: (cell type enhanced, 109.9 nCPM)
- ALKBH3: (cell type enhanced, 131.3 nCPM)
- ALKBH7 (alkB homolog 7, RNA demethylase): (cell type enriched, 13356.8 nCPM)
- ALLC: (cell type enriched, 178.5 nCPM)
- ALPG: (cell type enhanced, 1.1 nCPM)
- AMDHD2 (amidohydrolase domain containing 2): (cell type enhanced, 129.2 nCPM)
- AMELY: (cell type enhanced, 1.7 nCPM)
- AMN1: (group enriched, 571.9 nCPM)
- AMZ2: (cell type enriched, 2072.4 nCPM)
- ANAPC10: (cell type enhanced, 33.7 nCPM)
- ANAPC11: (cell type enhanced, 1837.4 nCPM)
- ANAPC2: (cell type enhanced, 85.9 nCPM)
- ANGEL1: (cell type enhanced, 130.7 nCPM)
- ANGPT4: (group enriched, 29.9 nCPM)
- ANHX: (cell type enriched, 33.5 nCPM)
- ANKEF1 (ankyrin repeat and EF-hand domain containing 1): (cell type enriched, 552.6 nCPM)
- ANKLE2: (cell type enhanced, 344.9 nCPM)
- ANKMY1: (cell type enhanced, 350.9 nCPM)
- ANKRD13B: (cell type enhanced, 3.0 nCPM)
- ANKRD18B: (cell type enhanced, 60.3 nCPM)
- ANKRD20A1: (cell type enriched, 62.4 nCPM)
- ANKRD30B: (cell type enhanced, 79.0 nCPM)
- ANKRD31: (cell type enriched, 244.2 nCPM)
- ANKRD42 (ankyrin repeat domain 42): (cell type enhanced, 164.9 nCPM)
- ANKRD53: (cell type enriched, 814.5 nCPM)
- ANKRD55: (cell type enhanced, 178.6 nCPM)
- ANKRD60: (cell type enriched, 13.5 nCPM)
- ANKRD61: (cell type enriched, 65.7 nCPM)
- ANKRD62: (cell type enhanced, 105.0 nCPM)
- ANKRD7: (cell type enriched, 7264.6 nCPM)
- ANKRD9: (cell type enhanced, 182.4 nCPM)
- ANKUB1: (cell type enhanced, 480.0 nCPM)
- ANLN: (cell type enhanced, 185.0 nCPM)
- ANO2: (cell type enhanced, 547.2 nCPM)
- ANTKMT: (cell type enriched, 785.0 nCPM)
- ANTXRL: (group enriched, 70.6 nCPM)
- AOC2 (amine oxidase copper containing 2): (cell type enriched, 37.1 nCPM)
- AP1M1: (cell type enhanced, 160.2 nCPM)
- AP2A1 (adaptor related protein complex 2 subunit alpha 1): (cell type enhanced, 222.0 nCPM)
- AP2B1: (cell type enhanced, 1152.2 nCPM)
- AP3M2: (cell type enhanced, 110.1 nCPM)
- AP4M1: (cell type enhanced, 134.6 nCPM)
- AP5M1: (cell type enhanced, 195.7 nCPM)
- APBB3: (cell type enhanced, 68.1 nCPM)
- APH1B: (cell type enriched, 2367.8 nCPM)
- APLF: (cell type enriched, 352.4 nCPM)
- APOBEC4 (apolipoprotein B mRNA editing enzyme catalytic polypeptide like 4): (group enriched, 143.5 nCPM)
- APPBP2 (amyloid beta precursor protein binding protein 2): (cell type enhanced, 503.5 nCPM)
- AQP11: (cell type enhanced, 104.7 nCPM)
- AQP5: (cell type enriched, 6777.5 nCPM)
- AQP7: (cell type enhanced, 141.0 nCPM)
- ARF3: (cell type enhanced, 31.0 nCPM)
- ARHGAP19: (cell type enhanced, 3.0 nCPM)
- ARHGAP28: (cell type enhanced, 704.2 nCPM)
- ARHGAP35: (cell type enriched, 1189.7 nCPM)
- ARHGAP9: (cell type enhanced, 204.1 nCPM)
- ARHGEF33: (cell type enhanced, 51.4 nCPM)
- ARHGEF39 (Rho guanine nucleotide exchange factor 39): (group enriched, 133.2 nCPM)
- ARL13A: (cell type enriched, 88.9 nCPM)
- ARL14EP: (cell type enhanced, 206.1 nCPM)
- ARL14EPL: (cell type enhanced, 5.5 nCPM)
- ARL2: (cell type enriched, 290.5 nCPM)
- ARL2BP: (group enriched, 811.4 nCPM)
- ARL4A: (cell type enriched, 6441.7 nCPM)
- ARL4D: (cell type enhanced, 263.4 nCPM)
- ARL9: (cell type enriched, 442.5 nCPM)
- ARMC12: (cell type enriched, 1622.6 nCPM)
- ARMC2: (cell type enhanced, 223.0 nCPM)
- ARMC3: (group enriched, 499.9 nCPM)
- ARMC6: (cell type enhanced, 88.8 nCPM)
- ARMH2: (cell type enriched, 49.3 nCPM)
- ARMS2: (cell type enriched, 103.3 nCPM)
- ARPC5L: (cell type enhanced, 1392.0 nCPM)
- ARPIN: (cell type enriched, 151.4 nCPM)
- ARPP19: (cell type enriched, 5539.0 nCPM)
- ARRDC5: (cell type enriched, 291.3 nCPM)
- ARSA: (cell type enhanced, 215.5 nCPM)
- ART3: (group enriched, 266.6 nCPM)
- ART5: (cell type enriched, 118.1 nCPM)
- ARTN: (cell type enhanced, 11.4 nCPM)
- ARV1: (cell type enhanced, 211.9 nCPM)
- ASAH2: (cell type enhanced, 22.0 nCPM)
- ASB1: (cell type enhanced, 62.4 nCPM)
- ASB12: (cell type enriched, 40.3 nCPM)
- ASB17: (cell type enriched, 1284.5 nCPM)
- ASB4: (cell type enhanced, 59.0 nCPM)
- ASB5: (cell type enhanced, 527.3 nCPM)
- ASB9: (cell type enhanced, 160.7 nCPM)
- ASF1B: (cell type enhanced, 7.0 nCPM)
- ASIC2: (group enriched, 192.3 nCPM)
- ASIC3: (cell type enriched, 111.1 nCPM)
- ASPHD2: (cell type enhanced, 35.0 nCPM)
- ASRGL1: (cell type enhanced, 1172.3 nCPM)
- ASZ1: (cell type enriched, 130.7 nCPM)
- ATAD1: (cell type enriched, 2786.1 nCPM)
- ATAT1: (cell type enhanced, 48.1 nCPM)
- ATF7-NPFF: (group enriched, 2.1 nCPM)
- ATG3 (autophagy related 3): (cell type enhanced, 767.9 nCPM)
- ATG4D: (cell type enhanced, 211.4 nCPM)
- ATL3: (cell type enriched, 1114.1 nCPM)
- ATMIN: (cell type enriched, 438.1 nCPM)
- ATOH7: (cell type enhanced, 2.1 nCPM)
- ATOSB: (cell type enhanced, 151.4 nCPM)
- ATP1A4: (cell type enhanced, 106.3 nCPM)
- ATP23: (cell type enriched, 82.6 nCPM)
- ATP5IF1: (cell type enhanced, 2589.3 nCPM)
- ATP6V1A (ATPase H+ transporting V1 subunit A): (cell type enhanced, 1351.5 nCPM)
- ATP6V1C1: (cell type enhanced, 279.2 nCPM)
- ATP6V1E2: (cell type enriched, 448.6 nCPM)
- ATP6V1F: (cell type enhanced, 1415.3 nCPM)
- ATP7B (ATPase copper transporting beta): (cell type enhanced, 140.7 nCPM)
- ATP8B3: (cell type enhanced, 31.9 nCPM)
- ATPAF1: (cell type enriched, 647.3 nCPM)
- ATRIP: (cell type enhanced, 68.4 nCPM)
- ATXN3L: (cell type enriched, 363.5 nCPM)
- AUNIP: (group enriched, 186.0 nCPM)
- AURKA: (cell type enhanced, 269.3 nCPM)
- AURKAIP1: (cell type enriched, 5716.2 nCPM)
- AURKC: (cell type enriched, 290.1 nCPM)
- AVPI1 (arginine vasopressin induced 1): (cell type enhanced, 476.7 nCPM)
- AWAT2 (acyl-CoA wax alcohol acyltransferase 2): (group enriched, 9.1 nCPM)
- AXDND1: (cell type enriched, 425.1 nCPM)
- AZIN2: (cell type enriched, 1545.9 nCPM)
- B3GALT9: (cell type enhanced, 47.5 nCPM)
- B9D1: (cell type enhanced, 334.1 nCPM)
- BACE1: (cell type enhanced, 587.5 nCPM)
- BAG1: (cell type enriched, 4335.2 nCPM)
- BAG2: (cell type enhanced, 276.1 nCPM)
- BAG5 (BAG cochaperone 5): (cell type enriched, 2665.7 nCPM)
- BAG6: (cell type enriched, 612.0 nCPM)
- BANF2: (cell type enriched, 4210.1 nCPM)
- BAP1: (cell type enhanced, 108.8 nCPM)
- BARX1: (cell type enhanced, 3.5 nCPM)
- BBIP1: (cell type enriched, 1004.5 nCPM)
- BBLN: (cell type enhanced, 1588.9 nCPM)
- BBOF1 (basal body orientation factor 1): (cell type enhanced, 418.2 nCPM)
- BBS12: (cell type enhanced, 103.5 nCPM)
- BBS5: (group enriched, 248.6 nCPM)
- BBX (BBX high mobility group box domain containing): (cell type enhanced, 1387.9 nCPM)
- BCAT1: (cell type enhanced, 541.2 nCPM)
- BCL2L14: (cell type enriched, 275.6 nCPM)
- BEAN1: (cell type enhanced, 51.2 nCPM)
- BEND2: (group enriched, 124.5 nCPM)
- BEND4: (cell type enhanced, 71.2 nCPM)
- BEND7: (cell type enhanced, 512.3 nCPM)
- BET1L: (cell type enhanced, 232.4 nCPM)
- BFSP1: (cell type enhanced, 29.2 nCPM)
- BIRC5: (cell type enhanced, 284.0 nCPM)
- BLOC1S3: (cell type enriched, 96.1 nCPM)
- BLOC1S5: (cell type enhanced, 4.7 nCPM)
- BMERB1: (cell type enhanced, 312.9 nCPM)
- BMI1: (cell type enriched, 264.8 nCPM)
- BMP8A: (group enriched, 319.6 nCPM)
- BMP8B: (cell type enriched, 170.1 nCPM)
- BNC1: (cell type enhanced, 180.8 nCPM)
- BOD1: (cell type enhanced, 212.2 nCPM)
- BOD1L2: (cell type enriched, 8773.3 nCPM)
- BOLA2-SMG1P6: (cell type enhanced, 5.7 nCPM)
- BOLL: (cell type enriched, 508.0 nCPM)
- BORCS7 (BLOC-1 related complex subunit 7): (group enriched, 16.7 nCPM)
- BPI: (group enriched, 293.8 nCPM)
- BPIFA3: (cell type enriched, 5535.9 nCPM)
- BPIFB3: (group enriched, 8.8 nCPM)
- BPIFC: (group enriched, 24.0 nCPM)
- BRAP: (cell type enriched, 600.3 nCPM)
- BRCA1: (cell type enhanced, 211.2 nCPM)
- BRCA2: (cell type enhanced, 183.5 nCPM)
- BRD8: (cell type enriched, 315.1 nCPM)
- BRD9: (cell type enhanced, 196.5 nCPM)
- BRDT: (cell type enriched, 1641.7 nCPM)
- BRI3BP: (cell type enhanced, 313.1 nCPM)
- BRICD5: (cell type enhanced, 14.8 nCPM)
- BRIP1: (cell type enhanced, 296.3 nCPM)
- BRK1: (cell type enhanced, 3909.2 nCPM)
- BRME1: (cell type enhanced, 17.2 nCPM)
- BSCL2: (cell type enhanced, 13.8 nCPM)
- BTBD16: (cell type enhanced, 118.9 nCPM)
- BTBD17: (cell type enhanced, 6.4 nCPM)
- BTG4 (BTG anti-proliferation factor 4): (cell type enriched, 280.3 nCPM)
- BUB1: (cell type enhanced, 119.8 nCPM)
- BUB1B: (cell type enhanced, 64.0 nCPM)
- BUD23: (cell type enhanced, 723.4 nCPM)
- BZW1: (cell type enriched, 2864.6 nCPM)
- C10orf120: (cell type enriched, 809.4 nCPM)
- C10orf53: (cell type enriched, 2419.4 nCPM)
- C10orf62: (cell type enriched, 292.2 nCPM)
- C10orf67: (cell type enhanced, 123.5 nCPM)
- C10orf88: (cell type enriched, 162.1 nCPM)
- C11orf42: (cell type enriched, 1337.0 nCPM)
- C11orf65: (cell type enriched, 924.9 nCPM)
- C11orf71 (chromosome 11 open reading frame 71): (cell type enriched, 9403.6 nCPM)
- C11orf91 (chromosome 11 open reading frame 91): (cell type enriched, 25.9 nCPM)
- C11orf97: (group enriched, 269.2 nCPM)
- C12orf42: (cell type enhanced, 537.9 nCPM)
- C12orf56: (cell type enhanced, 64.2 nCPM)
- C12orf60: (cell type enhanced, 577.0 nCPM)
- C12orf71: (cell type enriched, 27.3 nCPM)
- C13orf42: (group enriched, 29.1 nCPM)
- C13orf46: (cell type enriched, 24.5 nCPM)
- C14orf39: (cell type enhanced, 247.8 nCPM)
- C15orf61: (group enriched, 546.9 nCPM)
- C16orf46: (cell type enriched, 14.5 nCPM)
- C16orf78: (cell type enriched, 3113.0 nCPM)
- C16orf82: (cell type enriched, 9208.7 nCPM)
- C16orf86: (cell type enriched, 249.9 nCPM)
- C16orf90 (chromosome 16 open reading frame 90): (cell type enriched, 779.3 nCPM)
- C16orf95: (cell type enriched, 284.9 nCPM)
- C16orf96: (cell type enhanced, 29.5 nCPM)
- C17orf100: (cell type enhanced, 23.9 nCPM)
- C17orf107: (cell type enriched, 447.6 nCPM)
- C17orf75: (cell type enhanced, 84.9 nCPM)
- C18orf32: (cell type enhanced, 258.2 nCPM)
- C18orf54: (cell type enhanced, 111.9 nCPM)
- C18orf63: (cell type enriched, 239.6 nCPM)
- C19orf18: (cell type enhanced, 134.9 nCPM)
- C19orf44: (cell type enhanced, 127.1 nCPM)
- C19orf47: (cell type enhanced, 43.7 nCPM)
- C19orf53: (cell type enhanced, 1069.6 nCPM)
- C19orf67: (group enriched, 9.6 nCPM)
- C19orf81: (cell type enhanced, 41.9 nCPM)
- C19orf84: (cell type enriched, 53.4 nCPM)
- C1GALT1C1L: (cell type enhanced, 17.2 nCPM)
- C1orf105: (group enriched, 269.2 nCPM)
- C1orf141: (cell type enhanced, 134.7 nCPM)
- C1orf146: (group enriched, 111.3 nCPM)
- C1orf159: (cell type enhanced, 228.0 nCPM)
- C1orf174: (cell type enhanced, 162.5 nCPM)
- C1orf185: (cell type enriched, 674.1 nCPM)
- C1orf202: (cell type enriched, 196.2 nCPM)
- C1orf226 (chromosome 1 open reading frame 226): (cell type enhanced, 62.1 nCPM)
- C1orf50: (cell type enhanced, 1.7 nCPM)
- C1orf56: (cell type enriched, 751.2 nCPM)
- C1orf87: (group enriched, 135.1 nCPM)
- C1orf94: (cell type enriched, 107.8 nCPM)
- C1QL4: (cell type enriched, 176.6 nCPM)
- C1QTNF3: (cell type enhanced, 7.8 nCPM)
- C1QTNF9: (cell type enhanced, 2.3 nCPM)
- C1QTNF9B: (cell type enhanced, 3.6 nCPM)
- C20orf141: (cell type enriched, 4880.9 nCPM)
- C20orf144: (cell type enriched, 3595.9 nCPM)
- C20orf173: (cell type enriched, 503.9 nCPM)
- C20orf202: (cell type enhanced, 6.1 nCPM)
- C20orf96: (cell type enhanced, 153.5 nCPM)
- C21orf58: (cell type enhanced, 104.3 nCPM)
- C21orf91: (cell type enriched, 491.5 nCPM)
- C22orf23: (cell type enriched, 615.2 nCPM)
- C22orf31: (cell type enriched, 111.2 nCPM)
- C22orf42: (cell type enriched, 126.5 nCPM)
- C2orf42: (cell type enriched, 263.4 nCPM)
- C2orf66: (cell type enriched, 57.8 nCPM)
- C2orf69: (cell type enhanced, 139.7 nCPM)
- C2orf78: (cell type enriched, 59.2 nCPM)
- C2orf92 (chromosome 2 open reading frame 92): (cell type enriched, 247.1 nCPM)
- C3orf18: (group enriched, 105.4 nCPM)
- C3orf22: (cell type enriched, 3096.0 nCPM)
- C3orf38: (cell type enriched, 500.0 nCPM)
- C3orf49: (cell type enhanced, 50.1 nCPM)
- C3orf62 (chromosome 3 open reading frame 62): (cell type enhanced, 97.1 nCPM)
- C4orf17 (chromosome 4 open reading frame 17): (cell type enriched, 246.0 nCPM)
- C4orf36: (cell type enriched, 123.1 nCPM)
- C4orf46: (cell type enhanced, 59.7 nCPM)
- C4orf51: (cell type enhanced, 109.1 nCPM)
- C5orf46: (group enriched, 428.5 nCPM)
- C5orf47: (cell type enriched, 574.9 nCPM)
- C5orf52 (chromosome 5 open reading frame 52): (cell type enriched, 3320.5 nCPM)
- C5orf58: (group enriched, 1120.6 nCPM)
- C6orf118: (group enriched, 120.2 nCPM)
- C6orf120: (cell type enriched, 464.7 nCPM)
- C6orf136: (cell type enhanced, 40.5 nCPM)
- C6orf163: (cell type enriched, 16.3 nCPM)
- C6orf89: (cell type enriched, 1013.6 nCPM)
- C7orf33: (cell type enhanced, 9.0 nCPM)
- C7orf78: (group enriched, 250.1 nCPM)
- C8orf48: (cell type enriched, 88.8 nCPM)
- C8orf74 (chromosome 8 open reading frame 74): (cell type enriched, 209.5 nCPM)
- C8orf88: (cell type enriched, 704.2 nCPM)
- C8orf89: (cell type enriched, 62.3 nCPM)
- C8orf90: (cell type enriched, 223.5 nCPM)
- C9orf153: (cell type enriched, 679.5 nCPM)
- C9orf43: (cell type enriched, 364.3 nCPM)
- C9orf50: (cell type enriched, 390.4 nCPM)
- C9orf57: (group enriched, 39.1 nCPM)
- CA9: (group enriched, 334.7 nCPM)
- CABCOCO1: (cell type enhanced, 159.4 nCPM)
- CABLES2: (cell type enhanced, 59.1 nCPM)
- CABS1 (calcium binding protein, spermatid associated 1): (cell type enriched, 8200.5 nCPM)
- CABYR: (cell type enriched, 5981.3 nCPM)
- CACNA1B: (cell type enhanced, 154.5 nCPM)
- CACNA2D4: (cell type enriched, 124.1 nCPM)
- CACNG8: (cell type enhanced, 21.0 nCPM)
- CADM4: (cell type enhanced, 61.4 nCPM)
- CAGE1: (cell type enriched, 141.7 nCPM)
- CALCOCO2: (cell type enhanced, 1460.7 nCPM)
- CALHM3: (group enriched, 5.3 nCPM)
- CALM3: (cell type enhanced, 3493.7 nCPM)
- CALN1: (cell type enhanced, 644.1 nCPM)
- CALR3: (cell type enriched, 48.1 nCPM)
- CAMK4: (cell type enhanced, 303.9 nCPM)
- CAMLG: (cell type enriched, 2733.3 nCPM)
- CAMTA2 (calmodulin binding transcription activator 2): (cell type enhanced, 84.7 nCPM)
- CANX: (cell type enriched, 1223.4 nCPM)
- CAPN11: (group enriched, 117.4 nCPM)
- CAPRIN1: (cell type enhanced, 511.0 nCPM)
- CAPZA3 (capping actin protein of muscle Z-line subunit alpha 3): (cell type enriched, 10438.9 nCPM)
- CAPZB: (cell type enhanced, 6076.1 nCPM)
- CARD18: (cell type enhanced, 114.9 nCPM)
- CARHSP1: (group enriched, 12214.7 nCPM)
- CARNMT1: (cell type enhanced, 348.1 nCPM)
- CARS1: (cell type enhanced, 101.0 nCPM)
- CARS2: (cell type enhanced, 440.4 nCPM)
- CARTPT: (group enriched, 93.9 nCPM)
- CATIP: (group enriched, 37.1 nCPM)
- CATSPER1: (cell type enhanced, 42.9 nCPM)
- CATSPER3: (cell type enriched, 201.6 nCPM)
- CATSPER4: (cell type enriched, 66.0 nCPM)
- CATSPERD: (group enriched, 219.1 nCPM)
- CATSPERE: (cell type enhanced, 120.6 nCPM)
- CATSPERG: (cell type enhanced, 95.7 nCPM)
- CATSPERH: (cell type enriched, 184.6 nCPM)
- CATSPERQ: (group enriched, 6.9 nCPM)
- CATSPERT: (cell type enhanced, 399.1 nCPM)
- CATSPERZ: (cell type enriched, 73.4 nCPM)
- CAVIN3: (cell type enhanced, 813.1 nCPM)
- CBARP: (group enriched, 147.6 nCPM)
- CBLN1: (cell type enriched, 522.6 nCPM)
- CBX1: (cell type enhanced, 463.2 nCPM)
- CBX2: (group enriched, 67.4 nCPM)
- CBY2: (cell type enriched, 2164.1 nCPM)
- CCDC110: (cell type enriched, 1619.1 nCPM)
- CCDC112: (cell type enriched, 324.3 nCPM)
- CCDC116 (coiled-coil domain containing 116): (cell type enriched, 269.9 nCPM)
- CCDC121: (cell type enriched, 245.5 nCPM)
- CCDC126: (cell type enriched, 783.0 nCPM)
- CCDC136: (cell type enriched, 3444.6 nCPM)
- CCDC146: (cell type enhanced, 563.2 nCPM)
- CCDC15: (cell type enhanced, 120.4 nCPM)
- CCDC150: (cell type enhanced, 83.2 nCPM)
- CCDC152: (cell type enhanced, 164.3 nCPM)
- CCDC154: (cell type enhanced, 49.6 nCPM)
- CCDC157: (cell type enhanced, 236.6 nCPM)
- CCDC158 (coiled-coil domain containing 158): (group enriched, 170.1 nCPM)
- CCDC159: (group enriched, 378.0 nCPM)
- CCDC167: (cell type enhanced, 463.2 nCPM)
- CCDC169: (cell type enriched, 2736.9 nCPM)
- CCDC169-SOHLH2: (group enriched, 22.7 nCPM)
- CCDC172 (coiled-coil domain containing 172): (cell type enriched, 129.8 nCPM)
- CCDC178: (cell type enhanced, 129.4 nCPM)
- CCDC179: (cell type enriched, 2727.6 nCPM)
- CCDC181: (cell type enhanced, 379.6 nCPM)
- CCDC182: (cell type enriched, 258.3 nCPM)
- CCDC183: (cell type enriched, 189.2 nCPM)
- CCDC184 (coiled-coil domain containing 184): (cell type enhanced, 69.6 nCPM)
- CCDC185: (cell type enriched, 705.2 nCPM)
- CCDC187: (cell type enriched, 913.2 nCPM)
- CCDC188: (cell type enriched, 1494.0 nCPM)
- CCDC192: (cell type enhanced, 310.9 nCPM)
- CCDC194: (cell type enhanced, 12.7 nCPM)
- CCDC195: (cell type enhanced, 3.1 nCPM)
- CCDC196: (cell type enriched, 5552.8 nCPM)
- CCDC197: (cell type enriched, 568.9 nCPM)
- CCDC200: (cell type enriched, 3420.5 nCPM)
- CCDC24: (cell type enhanced, 78.7 nCPM)
- CCDC27: (group enriched, 342.7 nCPM)
- CCDC28A: (cell type enhanced, 185.7 nCPM)
- CCDC33: (cell type enhanced, 56.1 nCPM)
- CCDC34: (cell type enhanced, 606.6 nCPM)
- CCDC38: (cell type enriched, 253.3 nCPM)
- CCDC42: (cell type enriched, 623.5 nCPM)
- CCDC54: (cell type enriched, 5192.1 nCPM)
- CCDC57 (coiled-coil domain containing 57): (cell type enriched, 1233.3 nCPM)
- CCDC60: (cell type enhanced, 201.4 nCPM)
- CCDC62: (cell type enriched, 609.9 nCPM)
- CCDC63: (cell type enriched, 395.4 nCPM)
- CCDC7: (cell type enriched, 2169.9 nCPM)
- CCDC70 (coiled-coil domain containing 70): (cell type enriched, 4602.3 nCPM)
- CCDC73: (cell type enriched, 440.2 nCPM)
- CCDC74A: (group enriched, 413.8 nCPM)
- CCDC74B: (group enriched, 351.0 nCPM)
- CCDC80 (coiled-coil domain containing 80): (cell type enhanced, 626.9 nCPM)
- CCDC81: (cell type enhanced, 55.3 nCPM)
- CCDC82: (cell type enhanced, 500.4 nCPM)
- CCDC83: (cell type enriched, 449.4 nCPM)
- CCDC86 (coiled-coil domain containing 86): (cell type enhanced, 127.5 nCPM)
- CCDC87: (cell type enriched, 44.6 nCPM)
- CCDC88A: (cell type enhanced, 1269.6 nCPM)
- CCDC89: (cell type enriched, 432.6 nCPM)
- CCDC9: (cell type enriched, 722.6 nCPM)
- CCDC90B (coiled-coil domain containing 90B): (cell type enhanced, 510.1 nCPM)
- CCDC91: (cell type enriched, 14270.4 nCPM)
- CCDC92B (coiled-coil domain containing 92B): (cell type enhanced, 26.4 nCPM)
- CCER1: (cell type enriched, 455.3 nCPM)
- CCHCR1: (cell type enriched, 174.5 nCPM)
- CCIN: (cell type enriched, 1121.2 nCPM)
- CCL1: (group enriched, 3.2 nCPM)
- CCL18: (group enriched, 9.4 nCPM)
- CCN6: (group enriched, 119.7 nCPM)
- CCNA1: (cell type enriched, 554.8 nCPM)
- CCNB2: (group enriched, 552.5 nCPM)
- CCNB3: (cell type enriched, 89.4 nCPM)
- CCNE2: (cell type enhanced, 90.0 nCPM)
- CCNY: (cell type enriched, 6771.8 nCPM)
- CCNYL1B: (cell type enriched, 10.1 nCPM)
- CCP110: (cell type enhanced, 181.7 nCPM)
- CCSER2: (cell type enriched, 8992.9 nCPM)
- CCT2 (chaperonin containing TCP1 subunit 2): (cell type enhanced, 1560.5 nCPM)
- CCT6B: (cell type enriched, 1211.8 nCPM)
- CCT7: (cell type enhanced, 740.1 nCPM)
- CCT8L2: (cell type enriched, 214.6 nCPM)
- CD19: (cell type enhanced, 39.0 nCPM)
- CD200R1L: (cell type enriched, 86.1 nCPM)
- CD37: (cell type enhanced, 351.2 nCPM)
- CDADC1: (group enriched, 232.3 nCPM)
- CDC14C: (cell type enriched, 46.7 nCPM)
- CDC20: (cell type enhanced, 259.0 nCPM)
- CDC25A: (cell type enhanced, 48.1 nCPM)
- CDC25C: (cell type enhanced, 92.1 nCPM)
- CDC34: (cell type enhanced, 384.6 nCPM)
- CDC40: (cell type enhanced, 368.3 nCPM)
- CDC45: (cell type enhanced, 132.2 nCPM)
- CDC5L: (cell type enhanced, 413.6 nCPM)
- CDC6 (cell division cycle 6): (cell type enhanced, 120.0 nCPM)
- CDCA2: (cell type enhanced, 108.7 nCPM)
- CDCA3: (cell type enhanced, 92.6 nCPM)
- CDCA4: (cell type enhanced, 90.0 nCPM)
- CDCA5: (cell type enhanced, 208.1 nCPM)
- CDCA8: (cell type enhanced, 98.7 nCPM)
- CDH22: (cell type enhanced, 91.6 nCPM)
- CDH5 (cadherin 5): (group enriched, 143.2 nCPM)
- CDHR2: (group enriched, 1182.2 nCPM)
- CDK1: (cell type enhanced, 189.7 nCPM)
- CDK11A: (cell type enhanced, 48.8 nCPM)
- CDK16: (cell type enhanced, 157.1 nCPM)
- CDK20: (cell type enhanced, 45.5 nCPM)
- CDK5R1: (cell type enhanced, 26.2 nCPM)
- CDK7: (group enriched, 101.0 nCPM)
- CDKL2: (cell type enhanced, 182.3 nCPM)
- CDKL3: (cell type enhanced, 170.0 nCPM)
- CDKN1C: (group enriched, 233.8 nCPM)
- CDKN2A: (group enriched, 681.3 nCPM)
- CDKN3: (cell type enriched, 2828.2 nCPM)
- CDNF (cerebral dopamine neurotrophic factor): (cell type enriched, 476.1 nCPM)
- CDR2L: (cell type enhanced, 111.1 nCPM)
- CDRT15: (cell type enriched, 112.8 nCPM)
- CDRT15L2: (cell type enriched, 85.9 nCPM)
- CDRT4: (group enriched, 197.4 nCPM)
- CDT1: (cell type enhanced, 63.0 nCPM)
- CDV3 (CDV3 homolog): (cell type enhanced, 959.4 nCPM)
- CDX4: (cell type enhanced, 1.2 nCPM)
- CEBPZ (CCAAT enhancer binding protein zeta): (cell type enhanced, 501.9 nCPM)
- CELA1 (chymotrypsin like elastase 1): (cell type enhanced, 3.2 nCPM)
- CEMP1: (cell type enhanced, 13.9 nCPM)
- CENPF: (cell type enhanced, 243.5 nCPM)
- CENPH: (cell type enhanced, 307.5 nCPM)
- CENPK (centromere protein K): (cell type enhanced, 165.0 nCPM)
- CENPL: (cell type enhanced, 45.8 nCPM)
- CENPS (centromere protein S): (cell type enhanced, 29.6 nCPM)
- CENPS-CORT: (cell type enriched, 162.3 nCPM)
- CENPU: (cell type enriched, 1614.1 nCPM)
- CENPV: (cell type enhanced, 130.1 nCPM)
- CENPW: (cell type enhanced, 499.4 nCPM)
- CEP104: (group enriched, 153.1 nCPM)
- CEP112: (cell type enhanced, 2282.5 nCPM)
- CEP131: (cell type enhanced, 34.3 nCPM)
- CEP15 (centrosomal protein 15): (cell type enhanced, 196.3 nCPM)
- CEP152: (cell type enhanced, 311.5 nCPM)
- CEP162: (cell type enhanced, 192.7 nCPM)
- CEP164 (centrosomal protein 164): (cell type enhanced, 441.4 nCPM)
- CEP170: (group enriched, 1375.9 nCPM)
- CEP19: (cell type enhanced, 112.8 nCPM)
- CEP20: (cell type enriched, 736.2 nCPM)
- CEP295NL: (cell type enriched, 3.4 nCPM)
- CEP350: (cell type enhanced, 1168.8 nCPM)
- CEP41: (cell type enriched, 562.2 nCPM)
- CEP43 (centrosomal protein 43): (cell type enhanced, 173.0 nCPM)
- CEP55: (cell type enhanced, 100.9 nCPM)
- CEP57: (cell type enhanced, 556.4 nCPM)
- CEP70: (cell type enhanced, 450.9 nCPM)
- CEP76: (cell type enriched, 293.0 nCPM)
- CEP85L: (group enriched, 1278.8 nCPM)
- CERS1: (group enriched, 124.5 nCPM)
- CETN1: (cell type enriched, 2025.8 nCPM)
- CETN3: (cell type enriched, 969.4 nCPM)
- CFAP100 (cilia and flagella associated protein 100): (group enriched, 1113.7 nCPM)
- CFAP107: (group enriched, 278.7 nCPM)
- CFAP119: (cell type enriched, 465.7 nCPM)
- CFAP126: (group enriched, 161.5 nCPM)
- CFAP141: (group enriched, 207.1 nCPM)
- CFAP20: (cell type enhanced, 402.7 nCPM)
- CFAP20DC: (cell type enhanced, 176.3 nCPM)
- CFAP210 (cilia and flagella associated protein 210): (group enriched, 1594.4 nCPM)
- CFAP221: (cell type enhanced, 489.2 nCPM)
- CFAP263: (group enriched, 229.6 nCPM)
- CFAP276: (group enriched, 5594.8 nCPM)
- CFAP298: (cell type enhanced, 308.8 nCPM)
- CFAP300: (group enriched, 553.9 nCPM)
- CFAP36: (cell type enriched, 1353.3 nCPM)
- CFAP410: (cell type enriched, 320.2 nCPM)
- CFAP45: (group enriched, 254.8 nCPM)
- CFAP53: (group enriched, 1365.9 nCPM)
- CFAP57: (cell type enhanced, 75.3 nCPM)
- CFAP58: (cell type enhanced, 107.6 nCPM)
- CFAP61: (group enriched, 215.1 nCPM)
- CFAP65: (group enriched, 308.7 nCPM)
- CFAP68: (cell type enriched, 1840.2 nCPM)
- CFAP77: (cell type enhanced, 156.3 nCPM)
- CFAP90: (group enriched, 797.7 nCPM)
- CFAP91 (cilia and flagella associated protein 91): (cell type enriched, 324.2 nCPM)
- CFAP92: (cell type enhanced, 320.6 nCPM)
- CFAP95: (cell type enhanced, 236.3 nCPM)
- CFAP96: (group enriched, 261.3 nCPM)
- CFAP97: (cell type enhanced, 462.2 nCPM)
- CFAP97D1: (cell type enriched, 2392.5 nCPM)
- CFAP97D2: (cell type enhanced, 79.8 nCPM)
